PMC10273900-pat-0090-0166-s01.pdf-15-MET MET
Homo sapiens, Enrichr library Rummagene kinases

Study: PMC10273900
Set type: gene sets mined from supplementary tables of open-access papers
Resource: https://rummagene.com/

Genes (16):
- BRAF (B-Raf proto-oncogene, serine/threonine kinase)
- CDH1 (cadherin 1)
- CTNNB1 (catenin beta 1)
- DDR2 (discoidin domain receptor tyrosine kinase 2)
- ERBB2 (erb-b2 receptor tyrosine kinase 2)
- FBXW7 (F-box and WD repeat domain containing 7)
- GNAS (GNAS complex locus)
- HRAS (HRas proto-oncogene, GTPase)
- KIT (KIT proto-oncogene, receptor tyrosine kinase)
- KRAS (KRas proto-oncogene, GTPase)
- MET (MET proto-oncogene, receptor tyrosine kinase)
- NOTCH1 (notch receptor 1)
- NRAS (NRAS proto-oncogene, GTPase)
- PIK3CA (phosphatidylinositol-4,5-bisphosphate 3-kinase catalytic subunit alpha)
- SMAD4 (SMAD family member 4)
- TP53 (tumor protein p53)
